Gene set: TG(18:1(11Z)/22:5(4Z,7Z,10Z,13Z,16Z)/24:1(15Z))
Species: Homo sapiens
Database: Harmonizome dataset HMDB Metabolites of Enzymes
Link: http://www.hmdb.ca/metabolites/HMDB49539
Set type: metabolite
Association: protein-metabolite associations by manual literature curation
Measurement: association by literature curation

Genes (34):
APOA1, APOA4, APOA5, APOB, APOC3, APOE, CD36, CEL, CES1, CETP, CPT1A, CPT1B, CPT2, DGAT1, DGAT2, LIPA, LIPC, LIPE, LIPF, LIPG, LPL, MGLL, MOGAT1, MOGAT2, MOGAT3,
MTTP, P4HB, PLB1, PNLIP, PNLIPRP1, PNLIPRP2, PNPLA3, PNPLA4, SLC27A1
